cobalamin transport
Caenorhabditis elegans, Gene Ontology annotations

The directed movement of cobalamin (vitamin B12), a water-soluble vitamin characterized by possession of a corrin nucleus containing a cobalt atom, into, out of or within a cell, or between cells, by means of some agent such as a transporter or pore.

Identifier: GO:0015889
Synonyms: vitamin B12 transport
Parent terms: is a vitamin transport; is a nitrogen compound transport
Aspect: biological process
Evidence codes: IMP mutant phenotype

Genes annotated directly (1):
- mrp-5 (Multidrug resistance-associated protein 5): involved in, IMP PMID:29562169
